Organism: Mus musculus
Source: RegNetwork

Targets (349):
1700006J14Rik, 2010106E10Rik, 2510009E07Rik, Abca1, Abhd15, Ablim3, Acly, Acot7, Acsl1, Actr10, Adam22, Adamtsl1, Adamtsl3, Adgre4, Agps, Ahcyl2, AI593442, Aifm1, Akap10, Akap7, Alcam, Anln, Arap3, Arfgef1, Arfgef2,
Arid2, Arid4a, Armcx2, Arnt, Asxl2, Atad2b, Atat1, Atp12a, Atxn1l, Atxn2l, B3gnt9, B4galt1, Bag5, Bahcc1, Bcl11a, Bex4, Bltp3b, Braf, Brwd1, Bzw2, C77370, Cables1, Cacna1g, Cacna2d1, Cacnb2,
Cacnb4, Calb1, Calcrl, Camk1d, Cbx4, Ccdc158, Ccdc178, Ccdc187, Ccdc25, Ccdc27, Ccdc38, Ccdc47, Ccnb3, Ccnc, Ccnt2, Cd200l1, Cd69, Cdh11, Cdr1os, Cdyl, Ceacam1, Cep70, Chic2, Cnih2, Cnot1,
Cnot8, Cntn4, Col8a1, Coprs, Cops4, Creb1, Ctsh, Cux1, Cytip, Dach2, Dcaf7, Ddx25, Defb1, Defb12, Dll1, Dlx1, Dnaja2, Dppa1, Dync1li2, E2f5, Edn1, Eif4e, Eloa, Elovl7, Emc4,
En2, Ero1b, Erp44, Esrrg, Exo5, Fam174a, Fas, Fbn2, Fbxo28, Fign, Fmn2, Fndc3a, Foxn3, Foxp2, Fzd3, Gabrg2, Gem, Glcci1, Gli1, Gm815, Gmeb1, Gnaq, Gpm6a, Gpm6b, Gpr12,
Grk3, Gsk3b, Gtf2ird1, Gulp1, Hacd2, Hbegf, Hebp1, Heph, Herc3, Hes1, Hexa, Hif1a, Hivep2, Hoxa2, Hoxb6, Hoxd1, Hoxd10, Hs3st3b1, Hsdl1, Htr7, I830077J02Rik, Ids, Igf1r, Inppl1, Ipo5,
Itga8, Itgb3, Kcns3, Kdm3a, Kdm5b, Khdrbs3, Klhl2, Klhl29, Klhl7, Kpna2, Ky, Lca5, Lilra6, Lmnb1, Lnpep, Lonrf1, Lrrtm1, Luc7l, Lyset, Lysmd1, Lyve1, Magel2, Mamdc2, Map3k8, Map4k3,
Map9, Med23, Meis2, Mfap3l, Mgarp, Mll2, Mllt3, Mllt6, Morc3, Mrps25, Myf6, Naa30, Ncaph, Ndufa8, Neurod6, Nfat5, Nfib, Nlrp14, Nlrp9c, Nme4, Npat, Nr1d2, Nr2f1, Nr2f2, Nrk,
Ntng1, Nufip2, Nup153, Obi1, Olfml1, Olfml2a, Otud4, Pafah1b1, Papola, Pcf11, Pcyt1b, Pde8b, Pds5b, Phf20, Phip, Plpp3, Pnisr, Pnma8a, Polr3f, Ppp2r3a, Ppp2r5a, Ppp6r3, Pprc1, Prkar2b, Prkcd,
Prl2a1, Prl7b1, Procr, Prr12, Psmd3, Ptbp2, Pth2r, Ptpro, Pxn, Rab1, Rab38, Rabgef1, Rad51d, Rarb, Rasa2, Rasgrp3, Rbm26, Rbm8a, Recql, Relch, Rfx6, Rlim, Rnd1, Rnf13, Rorb,
Rpia, Runx1, Sar1b, Sbno2, Scin, Scube1, Sdc2, Sec61b, Sema6d, Senp1, Set, Sgms1, Sidt2, Slamf6, Slc17a1, Slc17a5, Slc1a2, Slc25a16, Slc4a8, Slc6a14, Slco6c1, Slco6d1, Smad4, Smad7, Smarca1,
Smarcd2, Smpdl3a, Sncb, Snrnp48, Snx12, Snx15, Snx2, Sorbs1, Sorcs1, Sox11, Sox6, Sp4, Sprr1b, Sptbn1, Srgap1, Srsf1, Srsf2, Stc2, Stxbp1, Stxbp5, Susd6, Syf2, Synm, Tafa1, Tatdn1,
Tead1, Tent4a, Terf1, Tex16, Tgfbr3, Tial1, Tiam1, Tmcc2, Tmem202, Tmem255a, Tmem47, Tnrc6b, Tox, Trip12, Tspan2, Tspan3, Ube2d1, Ublcp1, Ubr5, Uso1, Usp4, Uts2, Vapb, Vdac2, Vezf1,
Vkorc1, Vldlr, Vps36, Vsig8, Wbp4, Wdr44, Wiz, Wnt2, Wnt3, Xkr6, Xlr4c, Yeats4, Ythdf1, Ythdf3, Zbtb7c, Zc3h13, Zcchc2, Zfp106, Zfp451, Zfp462, Zfp704, Zfp746, Zfp865, Zmym2

Regulator: mmu-miR-376c-3p
